# regulation of cellular response to glucose starvation

Organism: Saccharomyces cerevisiae S288C
Source: Gene Ontology annotations
Aspect: biological process
Evidence codes: EXP inferred from experiment; IMP mutant phenotype; NAS non-traceable author statement

Any process that modulates the frequency, rate or extent of cellular response to glucose starvation.

Genes annotated directly (7):
- GLC7 (type 1 serine/threonine-protein phosphatase catalytic subunit GLC7): involved in, NAS PMID:10648618; NAS PMID:27107116
- REG1 (protein phosphatase regulator REG1): involved in, NAS PMID:10648618
- REG2 (protein phosphatase regulator REG2): acts upstream of or within, IMP PMID:8649403 | involved in, NAS PMID:27107116
- SIP2 (Sip2p): involved in, EXP PMID:10921902
- SNF1 (AMP-activated serine/threonine-protein kinase catalytic subunit SNF1): involved in, EXP PMID:10921902
- SNF4 (AMP-activated serine/threonine-protein kinase regulatory subunit SNF4): involved in, EXP PMID:10921902
- TDA1 (protein kinase TDA1): involved in, IMP PMID:40275108

Complexes and other annotated entities (3):
- REG1-GLC7 phosphatase complex: involved in, NAS PMID:10648618
- REG2-GLC7 phosphatase complex: involved in, NAS PMID:27107116
- Snf1 protein kinase complex variant SIP2: involved in, EXP PMID:10921902

Identifier: GO:1904547
Parent terms: is a regulation of response to nutrient levels; is a regulation of cellular response to stress
Regulates: regulates cellular response to glucose starvation
